# LINC01960

Organism: Homo sapiens
Source: Enrichr library lncHUB lncRNA Co-Expression
Set type: genes whose expression correlates most with the named gene across public RNA-seq samples
Resource: https://amp.pharm.mssm.edu/lnchub/

Genes (100):
OLFML3 MRC2 VEGFD LPAR1 PDGFRB PLAC9 FBLN2 PRRX1 JDP2 PSG1 HSPA12B CFD LAMA4 ABCA9 COL6A3 MS4A4A FBN1 GJA5 MXRA8 FOLR2 CLEC3B LAMA2 CALHM5 C1QTNF2 LYVE1
METRNL FSTL1 COPZ2 SERPINH1 PCOLCE CLMP LGALS1 CD248 COL16A1 RCN3 COL3A1 ARHGAP28 ADAMTS5 TWIST2 TGFBR3 BRF2 MFAP4 EBF2 EBF1 PSG5 HIC1 CMTM3 P3H1 RAB3IL1 COL1A2
ANGPTL2 CD209 BMP1 ADAMTS2 COL5A3 COL6A2 DPT EXOSC7 FKBP7 PSG11 DDR2 ADGRA2 CALHM2 GPX8 P4HA3 HTRA3 TMEM119 LOXL1 GAS1 CERCAM MFAP5 EMILIN2 CAVIN1 COLGALT1 C1QTNF6
DIRC1 COL5A1 CMKLR1 PSG2 COL6A1 SCARA5 ADAMTS7 ADAMTSL4 MMP2 CMKLR2 TNXB MEDAG CD276 TIMP2 OLFML2B FGF16 COL5A2 RECK LAIR2 DCN MMP14 S1PR2 PODN ISLR MAPK7
